Organism: Rattus norvegicus
Source: Rat Genome Database disease ontology annotations
Further genes annotated only to more specific terms: 1463
Evidence codes: IMP mutant phenotype; ISO sequence orthology; ISS sequence or structural similarity

Genes annotated directly (32):
- Abl1 (ABL proto-oncogene 1, non-receptor tyrosine kinase): ISO from CTD PMID:28288113
- Aff4 (ALF transcription elongation factor 4): ISO from CTD PMID:25730767
- Ank1 (ankyrin 1): ISO from CTD PMID:18728347
- Bmpr1b (bone morphogenetic protein receptor type 1B): ISO from CTD PMID:15805157
- Cbfb (core-binding factor subunit beta): ISO from CTD PMID:17022082
- Chrng (cholinergic receptor nicotinic gamma subunit): ISO from CTD PMID:16826531
- Chuk (component of inhibitor of nuclear factor kappa B kinase complex): ISO from CTD PMID:10346820
- Csf1r (colony stimulating factor 1 receptor): IMP PMID:30249809
- Csf1r<tm(EGFP)Tset>: IMP PMID:30249809
- Dlx5 (distal-less homeobox 5): ISO from CTD PMID:10433909
- Flnb (filamin B): ISO PMID:14991055; ISO PMID:15994868
- Glb1 (galactosidase, beta 1): ISO from CTD PMID:7586649
- Hoxd11 (homeobox D11): ISO from CTD PMID:7925020
- Ift80 (intraflagellar transport 80): ISO from CTD PMID:17468754
- Igf2 (insulin-like growth factor 2): ISO from CTD PMID:9349812
- Itgb1bp1 (integrin subunit beta 1 binding protein 1): ISO from CTD PMID:17567669
- Kif3a (kinesin family member 3a): ISO from CTD PMID:17698054
- Nans (N-acetylneuraminate synthase): ISO from CTD PMID:27213289
- Nipbl (NIPBL, cohesin loading factor): ISO from CTD PMID:19763162
- Nppc (natriuretic peptide C): ISO from CTD PMID:17676597
- Npr2 (natriuretic peptide receptor 2): ISS from MouseDO
- Pcsk5 (proprotein convertase subtilisin/kexin type 5): ISO from CTD PMID:18519639
- Rps6ka3 (ribosomal protein S6 kinase A3): ISO from CTD PMID:8955270
- Sh3pxd2b (SH3 and PX domains 2B): ISO from CTD PMID:19669234
- Slc26a2 (solute carrier family 26 member 2): ISO from CTD PMID:18925670
- Slc34a1 (solute carrier family 34 member 1): ISO from CTD PMID:9560283
- Tgfb2 (transforming growth factor, beta 2): ISO from CTD PMID:9217007
- Tmco1 (transmembrane and coiled-coil domains 1): ISO from CTD PMID:20018682
- Tnfrsf11a (TNF receptor superfamily member 11A): ISO PMID:10615125
- Tp53 (tumor protein p53): ISO from CTD PMID:9493073
- Trps1 (transcriptional repressor GATA binding 1): ISO from CTD PMID:19759027
- Zic3 (Zic family zinc finger 3): ISO from CTD PMID:17127413

Disease: bone development disease
A bone disease that results in abnormal growth and development located in bone or located in cartilage.
Identifier: DOID:0080006
Synonyms: bone dysplasia; bone dysplasias; developmental bone disease; developmental bone diseases
Parent terms: is a bone disease; is a Developmental Disease
Child terms with annotated genes: Marshall-Smith syndrome (1); developmental dysplasia of the hip (101); kyphomelic dysplasia (1); craniolenticulosutural dysplasia (3); Miura type epiphyseal chondrodysplasia (1); STAD syndrome (1); FICUS syndrome (1); Elsahy-Waters syndrome (1); vitamin D-dependent rickets (7); mandibuloacral dysplasia (3); split hand-foot malformation (11); Fuhrmann syndrome (1); camptodactyly-tall stature-scoliosis-hearing loss syndrome (1); Lenz-Majewski hyperostotic dwarfism (1); Malan syndrome (1); SHOX-related short stature (1); clubfoot (142); Proteus syndrome (2); Marfan syndrome (98); KBG syndrome (6); dysostosis (470); osteochondrodysplasia (374); nevoid basal cell carcinoma syndrome (9); Gorham's disease (1); Roifman-Chitayat Syndrome (2); Spondyloepimetaphyseal Dysplasia, Aggrecan Type (1); Platybasia (2); Acro-Osteolysis (11); Funnel Chest (130); RHIZOMELIC DYSPLASIA, AIN-NAZ TYPE (1); BOUDIN-MORTIER SYNDROME (1); Osteofibrous Dysplasia (1); Short Stature, Brachydactyly, Intellectual Developmental Disability, and Seizures (1); micromelia (6); RHIZOMELIC LIMB SHORTENING WITH DYSMORPHIC FEATURES (1); Verheij Syndrome (1); Pectus Carinatum (86); Short Stature, Facial Dysmorphism, and Skeletal Anomalies with or without Cardiac Anomalies (2); Skeletal Dysplasia And Progressive Central Nervous System Degeneration, Lethal (1); APLASIA/HYPOPLASIA INVOLVING BONES OF THE LOWER LIMBS (3); NEURODEVELOPMENTAL DISORDER WITH DYSMORPHIC FACIES AND ISCHIOPUBIC HYPOPLASIA (1); Disproportionate Tall Stature (17); Gigantism (12); Neurodevelopmental Disorder with Craniofacial Dysmorphism and Skeletal Defects (1); Bent Bone Dysplasia Syndrome (3); EVEN-PLUS SYNDROME (1); CHOPS Syndrome (1); Dwarfism (845); Santos Syndrome (1); Short Stature, Auditory Canal Atresia, Mandibular Hypoplasia, Skeletal Abnormalities (1); Gracile Bone Dysplasia (1); Shwachman-Diamond Syndrome 2 (1); PELGER-HUET ANOMALY WITH MILD SKELETAL ANOMALIES (1)
